Organism: Mus musculus
Source: Mouse Genome Informatics, Mammalian Phenotype annotations of single-gene genotypes

Genes whose perturbation gives this phenotype (1):
- Chst11 (carbohydrate sulfotransferase 11): Chst11<tm1a(KOMP)Wtsi>/Chst11<tm1a(KOMP)Wtsi>

Phenotype: abnormal perichondrial ossification
formation of bone in the perichondrium, which is normally cartilaginous
Identifier: MP:0013844
Synonyms: abnormal perichondrium ossification
Parent terms: is a abnormal perichondrium morphology
